mismatch repair cancer syndrome
Saccharomyces cerevisiae S288C, Alliance of Genome Resources disease annotations

A syndrome characterized by predisposition for development of a broad spectrum of malignancies during childhood, including mainly brain, hematological and gastrointestinal cancers that has material basis in homozygous or compound heterozygous mutation in the mismatch repair genes MLH1, MSH2, MSH6, or PMS2 on chromosomes 3p22.2, 2p21-p16, 2p16.3, and 7p22.1, respectively.

Identifier: DOID:0112182
Synonyms: childhood cancer syndrome; CMMRDS; CMMR-D syndrome; CNS tumors with Familial polyposis of the colon; CONSTITUTIONAL MISMATCH REPAIR DEFICIENCY SYNDROME; mismatch repair cancer syndromes
Parent terms: is a autosomal recessive disease; is a Hereditary Neoplastic Syndromes; is a Brain Neoplasms; is a Colorectal Neoplasms
Evidence codes: IEA electronic annotation; IMP mutant phenotype; ISS sequence or structural similarity

Associated genes (6):
- MSH2 (mismatch repair ATPase MSH2): implicated via orthology, IEA based on MSH2 (Hsa)
- POL2 (DNA polymerase epsilon catalytic subunit): implicated via orthology, IEA based on POLE (Hsa)
- RNY1 (ribonuclease T2): implicated via orthology, IEA based on RNASET2 (Hsa)
- MSH6 (mismatch repair ATPase MSH6): implicated via orthology, IEA based on MSH6 (Hsa) | implicated, IMP PMID:37059180; ISS based on MSH6 (Hsa) PMID:37059180
- PMS1 (ATP-binding mismatch repair protein): implicated via orthology, IEA based on PMS2 (Hsa)
- MLH1 (mismatch repair ATPase MLH1): implicated via orthology, IEA based on MLH1 (Hsa)
